GO term: metal cation:monoatomic cation antiporter activity
Species: Macaca mulatta
Database: Gene Ontology annotations
Description: Enables the transfer of a solute or solutes from one side of a membrane to the other according to the reaction: solute(out) + Na+(in) = solute(in) + Na+(out).
Identifier: GO:0140828
Parent terms: is a antiporter activity; is a metal ion transmembrane transporter activity
Child terms with annotated genes: calcium:monoatomic cation antiporter activity (14); solute:potassium antiporter activity (17); metal cation:proton antiporter activity (23); magnesium:sodium antiporter activity (2); sodium,bicarbonate:chloride antiporter activity (3)
Aspect: molecular function
Evidence codes: IEA electronic annotation

Genes annotated directly (2):
- SLC30A10 (solute carrier family 30 member 10): enables, IEA
- SLC30A1 (solute carrier family 30 member 1): enables, IEA

Further genes annotated to more specific terms (37):
SLC24A5, SLC9A9, CHP1, SLC24A2, SLC9A4, SLC8A1, SLC9A6, SLC9A8, SLC9B1, SLC38A3, SLC24A4, SLC8A2, SLC30A2, SLC9A2, SLC30A8, SLC24A3, SLC9C2, SLC8B1, SLC9A1, SLC9D1, SLC9C1, SLC4A10, SLC24A1, SLC41A3, TMEM65,
SLC9A5, SLC8A3, SLC41A1, SLC11A1, GHITM, SLC4A8, SLC9B2, SLC38A5, SLC9A3, SLC9A7, LETM1, SLC4A9
